Gene set: BIOCARTA_TRKA_PATHWAY
Species: Homo sapiens
Database: MSigDB 2026.2.Hs, BioCarta pathways
Description: Trka Receptor Signaling Pathway. Nerve growth factor (NGF) is a neurotrophic factor that stimulates neuronal survival and growth through TrkA, a member of the trk family of tyrosine kinase receptors that also includes TrkB and TrkC. Some NGF responses are also mediated or modified by p75LNTR, a low affinity neurotrophin receptor. Binding of NGF to TrkA stimulates neuronal survival, and also proliferation. Pathways coupled to these responses are linked to TrkA through association of signaling factors with specific amino acids in the TrkA cytoplasmic domain. Cell survival through inhibition of apoptosis is signaled through activation of PI3-kinase and AKT. Ras-mediated signaling and phospholipase C both activate the MAP kinase pathway to stimulate proliferation.

Members (14):
- AKT1 (AKT serine/threonine kinase 1)
- DPM2 (dolichyl-phosphate mannosyltransferase subunit 2, regulatory)
- GRB2 (growth factor receptor bound protein 2)
- HRAS (HRas proto-oncogene, GTPase)
- KLK2 (kallikrein related peptidase 2)
- NGF (nerve growth factor)
- NTRK1 (neurotrophic receptor tyrosine kinase 1)
- PIK3CA (phosphatidylinositol-4,5-bisphosphate 3-kinase catalytic subunit alpha)
- PIK3R1 (phosphoinositide-3-kinase regulatory subunit 1)
- PLCG1 (phospholipase C gamma 1)
- PRKCA (protein kinase C alpha)
- PRKCB (protein kinase C beta)
- SHC1 (SHC adaptor protein 1)
- SOS1 (SOS Ras/Rac guanine nucleotide exchange factor 1)
